Organism: Homo sapiens
Source: Enrichr library Enrichr Users Contributed Lists 2020
Set type: gene lists contributed by users
Resource: https://maayanlab.cloud/Enrichr

Genes (66):
- KIAA1217 (KIAA1217)
- PLAU (plasminogen activator, urokinase)
- SHOC2 (SHOC2 leucine rich repeat scaffold protein)
- P4HA1 (prolyl 4-hydroxylase subunit alpha 1)
- ANKRD1 (ankyrin repeat domain 1)
- EIF5A (eukaryotic translation initiation factor 5A)
- RET (ret proto-oncogene)
- SAR1A (secretion associated Ras related GTPase 1A)
- ABLIM1 (actin binding LIM protein 1)
- PSAP (prosaposin)
- TSPAN15 (tetraspanin 15)
- TIMM23 (translocase of inner mitochondrial membrane 23)
- LIPA (lipase A, lysosomal acid type)
- RGS10 (regulator of G protein signaling 10)
- PHYH (phytanoyl-CoA 2-hydroxylase)
- OPTN (optineurin)
- PGAM1 (phosphoglycerate mutase 1)
- LBX1 (ladybird homeobox 1)
- DDIT4 (DNA damage inducible transcript 4)
- PFKP (phosphofructokinase, platelet)
- PAX2 (paired box 2)
- VCL (vinculin)
- HK1 (hexokinase 1)
- LRRC20 (leucine rich repeat containing 20)
- NET1 (neuroepithelial cell transforming 1)
- ANXA11 (annexin A11)
- TIMM23B (translocase of inner mitochondrial membrane 23 homolog B)
- RASSF4 (Ras association domain family member 4)
- SFXN3 (sideroflexin 3)
- ECD (ecdysoneless cell cycle regulator)
- DNMBP (dynamin binding protein)
- ALOX5 (arachidonate 5-lipoxygenase)
- CCDC3 (coiled-coil domain containing 3)
- DDX21 (DExD-box helicase 21)
- RBM20 (RNA binding motif protein 20)
- VSTM4 (V-set and transmembrane domain containing 4)
- TCF7L2 (transcription factor 7 like 2)
- MSRB2 (methionine sulfoxide reductase B2)
- PDLIM1 (PDZ and LIM domain 1)
- GHITM (growth hormone inducible transmembrane protein)
- ACTA2 (actin alpha 2, smooth muscle)
- BLOC1S2 (biogenesis of lysosomal organelles complex 1 subunit 2)
- PGAM4 (phosphoglycerate mutase family member 4)
- SUFU (SUFU negative regulator of hedgehog signaling)
- EIF5AL1 (eukaryotic translation initiation factor 5A like 1)
- MARVELD1 (MARVEL domain containing 1)
- CREM (cAMP responsive element modulator)
- JCAD (junctional cadherin 5 associated)
- FAS (Fas cell surface death receptor)
- PCGF5 (polycomb group ring finger 5)
- GLRX3 (glutaredoxin 3)
- SLC29A3 (solute carrier family 29 member 3)
- PTPRE (protein tyrosine phosphatase receptor type E)
- MAP3K8 (mitogen-activated protein kinase kinase kinase 8)
- NFKB2 (nuclear factor kappa B subunit 2)
- GDI2 (GDP dissociation inhibitor 2)
- FAM241B (family with sequence similarity 241 member B)
- ITIH5 (inter-alpha-trypsin inhibitor heavy chain 5)
- ECHS1 (enoyl-CoA hydratase, short chain 1)
- SFXN2 (sideroflexin 2)
- IDE (insulin degrading enzyme)
- PCBD1 (pterin-4 alpha-carbinolamine dehydratase 1)
- CDHR1 (cadherin related family member 1)
- AFAP1L2 (actin filament associated protein 1 like 2)
- PLCE1 (phospholipase C epsilon 1)
- ITGB1 (integrin subunit beta 1)

Gene set: dsfzffffffffffffffffffffffff
